UBE2O (Homo sapiens): relations recorded in curated interaction databases

UBE2O interacts with ABCF1 (BioGRID) [PMID 36273042]; ABCF2 (BioGRID) [PMID 36273042]; ABT1 (BioGRID) [PMID 33961781, 34921745]; ACIN1 (BioGRID) [PMID 36273042]; ACLY (BioGRID) [PMID 36273042]; ACTC1 (BioGRID) [PMID 30890647]; ACTG1 (BioGRID) [PMID 36273042]; ACTR2 (BioGRID) [PMID 36273042]; ACTR3 (BioGRID) [PMID 36273042]; AFF1 (BioGRID) [PMID 35831314]; AFF4 (BioGRID) [PMID 35831314]; AGAP3 (BioGRID) [PMID 35271311, 36273042]; AGO1 (BioGRID) [PMID 36273042]; AIFM1 (BioGRID) [PMID 36273042]; AK9 (BioGRID) [PMID 36273042]; AKAP17A (IntAct/BioGRID) [PMID 28514442, 33961781]; AKAP8 (BioGRID) [PMID 34921745]; AKT2 (IntAct/BioGRID) [PMID 28514442, 33961781]; ALB (BioGRID) [PMID 36273042]; ALDH1A1 (BioGRID) [PMID 36273042]; ALKBH5 (BioGRID) [PMID 36273042]; AMOT (BioGRID) [PMID 36273042]; ANKRD1 (BioGRID) [PMID 26186194]; AP3B1 (BioGRID) [PMID 36273042]; APOB (BioGRID) [PMID 36273042].
UBE2O interacts with APOBEC3C (BioGRID) [PMID 36273042]; APPL1 (IntAct/BioGRID) [PMID 25416956, 32296183]; ARF5 (BioGRID) [PMID 36273042]; ARGLU1 (BioGRID) [PMID 36273042]; ARK2N (BioGRID) [PMID 24981860]; ARL6IP4 (BioGRID) [PMID 36273042]; ARPC1A (BioGRID) [PMID 36273042]; ARPC1B (BioGRID) [PMID 36273042]; ARPC2 (BioGRID) [PMID 36273042]; ARPC4 (BioGRID) [PMID 36273042]; ARRDC3 (BioGRID) [PMID 29416926]; ATAD3B (BioGRID) [PMID 36273042]; ATP5F1C (BioGRID) [PMID 36273042]; ATP5MF (BioGRID) [PMID 36273042]; ATP5MK (BioGRID) [PMID 36273042]; ATP5PB (BioGRID) [PMID 36273042]; ATP5PD (BioGRID) [PMID 36273042]; AURKAIP1 (IntAct/BioGRID) [PMID 28514442, 29568061, 33961781, 34921745]; BAP1 (IntAct/BioGRID) [PMID 19615732, 24703950, 27705803, 32509391, 33961781, 34591877 and 2 more]; BCL2L1 (BioGRID) [PMID 36087344]; BIN1 (BioGRID) [PMID 36068586]; BMAL1 (BioGRID) [PMID 29871923]; BMI1 (IntAct) [PMID 34316702]; BMP4 (IntAct/BioGRID) [PMID 28514442, 33961781]; BOD1L1 (BioGRID) [PMID 36273042].
UBE2O interacts with BRD2 (BioGRID) [PMID 35831314]; BRD7 (BioGRID) [PMID 36273042]; BRMS1 (BioGRID) [PMID 36273042]; BUB3 (BioGRID) [PMID 36273042]; BUD23 (IntAct/BioGRID) [PMID 26186194, 28514442, 33961781, 34921745, 35271311, 36273042]; C11orf58 (BioGRID) [PMID 36273042]; C19orf53 (BioGRID) [PMID 36273042]; C22orf39 (BioGRID) [PMID 34921745]; C8orf33 (BioGRID) [PMID 36273042]; CAD (BioGRID) [PMID 34921745]; CAMSAP3 (BioGRID) [PMID 36273042]; CAP1 (BioGRID) [PMID 36273042]; CAPRIN1 (BioGRID) [PMID 36273042]; CAPZA2 (BioGRID) [PMID 36273042]; CAPZB (BioGRID) [PMID 34921745, 35271311, 36273042]; CASC3 (BioGRID) [PMID 34921745]; CAV1 (BioGRID) [PMID 36443833]; CAVIN1 (IntAct/BioGRID) [PMID 28514442, 33961781, 34921745, 36443833]; CAVIN2 (BioGRID) [PMID 34921745, 36443833]; CBX3 (BioGRID) [PMID 36273042]; CBX6 (IntAct) [PMID 21282530]; CCDC106 (BioGRID) [PMID 34921745]; CCDC124 (BioGRID) [PMID 36273042]; CCDC140 (BioGRID) [PMID 33961781]; CCDC33 (IntAct/BioGRID) [PMID 28514442].
UBE2O interacts with CCDC8 (BioGRID) [PMID 34921745]; CCL20 (BioGRID) [PMID 36273042]; CCNF (BioGRID) [PMID 36114006]; CCNL1 (BioGRID) [PMID 33961781]; CDC20 (BioGRID) [PMID 36273042]; CDK13 (BioGRID) [PMID 34921745]; CENPU (BioGRID) [PMID 34921745]; CEP55 (BioGRID) [PMID 36273042]; CFL1 (BioGRID) [PMID 36273042]; CFTR (IntAct) [PMID 36012204]; CHCHD1 (BioGRID) [PMID 36273042]; CHD1L (IntAct) [PMID 19549727]; CHD4 (BioGRID) [PMID 36273042]; CHEK2 (IntAct/BioGRID) [PMID 23178491]; CHTOP (BioGRID) [PMID 36273042]; CLASP2 (BioGRID) [PMID 35271311]; CLIP4 (BioGRID) [PMID 33961781]; CLK3 (IntAct/BioGRID) [PMID 28514442, 32707033, 33961781]; CMSS1 (BioGRID) [PMID 36273042]; CNBP (BioGRID) [PMID 36273042]; COL17A1 (BioGRID) [PMID 36273042]; COPA (BioGRID) [PMID 36273042]; COPS3 (BioGRID) [PMID 36273042]; CORO1C (BioGRID) [PMID 36273042]; COX16 (BioGRID) [PMID 36273042].
UBE2O interacts with COX4I1 (IntAct/BioGRID) [PMID 30021884]; CPSF7 (BioGRID) [PMID 36273042]; CRIPT (BioGRID) [PMID 36273042]; CSE1L (BioGRID) [PMID 36273042]; CSNK1A1 (BioGRID) [PMID 36273042]; CSNK2A1 (BioGRID) [PMID 34921745]; CSNK2A2 (BioGRID) [PMID 34921745, 36273042]; CSNK2B (BioGRID) [PMID 35271311, 36273042]; CSTA (BioGRID) [PMID 36273042]; CSTF1 (BioGRID) [PMID 36273042]; CT45A5 (BioGRID) [PMID 33961781]; CT62 (BioGRID) [PMID 36273042]; CTIF (BioGRID) [PMID 29395067]; CWF19L2 (BioGRID) [PMID 36273042]; CXCL9 (BioGRID) [PMID 33961781]; CYC1 (BioGRID) [PMID 36273042]; CYCS (BioGRID) [PMID 36273042]; DAXX (BioGRID) [PMID 34921745]; DBN1 (BioGRID) [PMID 36273042]; DCAF4 (BioGRID) [PMID 37689310]; DCTN1 (BioGRID) [PMID 34079125]; DDB1 (BioGRID) [PMID 36273042]; DDOST (BioGRID) [PMID 36273042]; DDX1 (BioGRID) [PMID 36273042]; DDX17 (BioGRID) [PMID 36273042].
UBE2O interacts with DDX18 (BioGRID) [PMID 36273042]; DDX20 (BioGRID) [PMID 36273042]; DDX3Y (BioGRID) [PMID 36273042]; DDX41 (BioGRID) [PMID 36273042]; DDX42 (BioGRID) [PMID 36273042]; DDX54 (BioGRID) [PMID 33961781, 36273042]; DDX56 (BioGRID) [PMID 33961781]; DGCR8 (BioGRID) [PMID 34921745]; DGKZ (BioGRID) [PMID 33961781]; DHRS2 (BioGRID) [PMID 36273042]; DHX15 (BioGRID) [PMID 36273042]; DHX16 (BioGRID) [PMID 33961781]; DHX40 (BioGRID) [PMID 36273042]; DIMT1 (BioGRID) [PMID 36273042]; DNAJA1 (BioGRID) [PMID 36273042]; DNAJA2 (BioGRID) [PMID 36273042]; DNAJB6 (BioGRID) [PMID 36273042]; DNAJC8 (BioGRID) [PMID 36273042]; DNAJC9 (BioGRID) [PMID 36273042]; DRG1 (BioGRID) [PMID 36273042]; DSG2 (BioGRID) [PMID 36273042]; DSP (BioGRID) [PMID 36273042]; DUSP11 (BioGRID) [PMID 36273042]; DUSP5 (BioGRID) [PMID 28675297]; DUXAP10 (BioGRID) [PMID 33961781].
UBE2O interacts with DYNC1H1 (BioGRID) [PMID 36273042]; DYNC2H1 (BioGRID) [PMID 36273042]; E4F1 (IntAct/BioGRID) [PMID 28514442, 33961781]; EAF1 (BioGRID) [PMID 35831314]; ECT2 (BioGRID) [PMID 22990118]; EDIL3 (BioGRID) [PMID 36273042]; EEF1G (BioGRID) [PMID 36273042]; EEIG2 (BioGRID) [PMID 34921745]; EFTUD2 (BioGRID) [PMID 28515276]; EIF1 (BioGRID) [PMID 36273042]; EIF1AY (BioGRID) [PMID 36273042]; EIF2S1 (BioGRID) [PMID 36273042]; EIF2S2 (BioGRID) [PMID 36273042]; EIF2S3 (BioGRID) [PMID 36273042]; EIF3G (BioGRID) [PMID 36273042]; EIF3K (BioGRID) [PMID 36273042]; EIF4A1 (BioGRID) [PMID 36273042]; EIF4A3 (BioGRID) [PMID 36273042]; EIF5A (BioGRID) [PMID 36273042]; ELAVL2 (BioGRID) [PMID 36273042]; ELOA2 (BioGRID) [PMID 33961781]; ELOC (BioGRID) [PMID 34921745]; EMD (BioGRID) [PMID 36273042]; EMSY (BioGRID) [PMID 36273042]; EPB41L2 (BioGRID) [PMID 36273042].
UBE2O interacts with EPB41L5 (IntAct/BioGRID) [PMID 28514442, 33961781, 34921745]; EPHX1 (BioGRID) [PMID 35831314]; ERH (BioGRID) [PMID 36273042]; ERP29 (IntAct/BioGRID) [PMID 30021884]; ESS2 (BioGRID) [PMID 36273042]; ETFA (BioGRID) [PMID 36273042]; EZH2 (BioGRID) [PMID 34921745]; FAM120C (BioGRID) [PMID 36273042]; FAM32A (BioGRID) [PMID 36273042]; FAM76B (BioGRID) [PMID 36273042]; FAM98A (BioGRID) [PMID 36273042]; FARSA (BioGRID) [PMID 36273042]; FBL (IntAct/BioGRID) [PMID 29568061, 34079125, 36273042]; FBLL1 (BioGRID) [PMID 36273042]; FBXO11 (BioGRID) [PMID 36273042]; FEN1 (BioGRID) [PMID 36273042]; FGF11 (BioGRID) [PMID 28027390, 33961781]; FGF13 (BioGRID) [PMID 33961781]; FGF2 (BioGRID) [PMID 36273042]; FGFRL1 (IntAct/BioGRID) [PMID 28514442, 33961781]; FGG (BioGRID) [PMID 36273042]; FMR1 (IntAct) [PMID 31413325]; FNTB (BioGRID) [PMID 34921745]; FOXK1 (BioGRID) [PMID 34921745]; FRG1 (BioGRID) [PMID 26186194].
UBE2O interacts with FTSJ3 (BioGRID) [PMID 24778252]; FYTTD1 (BioGRID) [PMID 36273042]; FZR1 (BioGRID) [PMID 33306668]; GABARAPL2 (IntAct) [PMID 19549727]; GAR1 (BioGRID) [PMID 36273042]; GAS2L2 (BioGRID) [PMID 33961781]; GEMIN2 (BioGRID) [PMID 36273042]; GEMIN4 (BioGRID) [PMID 36273042]; GNAI3 (BioGRID) [PMID 36273042]; GNAS (BioGRID) [PMID 36273042]; GNB1 (BioGRID) [PMID 36273042]; GNB2 (IntAct/BioGRID) [PMID 32814053, 36273042]; GNG12 (BioGRID) [PMID 36273042]; GNL3 (BioGRID) [PMID 36273042]; GNL3L (BioGRID) [PMID 36273042]; GRIK1 (IntAct) [PMID 35914814]; GRK5 (BioGRID) [PMID 22952844]; GRWD1 (BioGRID) [PMID 36273042]; GSK3A (BioGRID) [PMID 36779422]; GSK3B (BioGRID) [PMID 36779422]; GSTP1 (IntAct/BioGRID) [PMID 26496610]; GTF2F1 (BioGRID) [PMID 36273042]; GTF2F2 (BioGRID) [PMID 34921745]; GTPBP1 (BioGRID) [PMID 33961781]; GTPBP4 (BioGRID) [PMID 36273042].
UBE2O interacts with H1-2 (BioGRID) [PMID 36273042]; H1-7 (BioGRID) [PMID 33961781]; H2AB2 (BioGRID) [PMID 33961781]; H2AB3 (BioGRID) [PMID 33961781]; H2AC11 (BioGRID) [PMID 33961781]; H2AC13 (BioGRID) [PMID 33961781]; H2AC15 (BioGRID) [PMID 33961781]; H2AC16 (BioGRID) [PMID 33961781]; H2AC17 (BioGRID) [PMID 33961781]; H2AX (BioGRID) [PMID 34921745]; H2AZ2 (BioGRID) [PMID 36273042]; H2BC1 (IntAct/BioGRID) [PMID 26186194, 28514442, 33961781]; H2BC10 (IntAct/BioGRID) [PMID 25281560]; H2BC26 (BioGRID) [PMID 33961781]; H2BC4 (IntAct/BioGRID) [PMID 25281560]; H2BC6 (IntAct/BioGRID) [PMID 25281560]; H2BC7 (IntAct/BioGRID) [PMID 25281560]; H2BC8 (IntAct/BioGRID) [PMID 25281560]; H3-5 (BioGRID) [PMID 36273042]; H3C1 (BioGRID) [PMID 36089195]; H3C10 (BioGRID) [PMID 36089195]; H3C11 (BioGRID) [PMID 36089195]; H3C12 (BioGRID) [PMID 36089195]; H3C2 (BioGRID) [PMID 36089195]; H3C3 (BioGRID) [PMID 36089195].
UBE2O interacts with H3C4 (BioGRID) [PMID 36089195]; H3C6 (BioGRID) [PMID 36089195]; H3C7 (BioGRID) [PMID 36089195]; H3C8 (BioGRID) [PMID 36089195]; H4C1 (BioGRID) [PMID 36273042]; H4C11 (BioGRID) [PMID 36273042]; H4C12 (BioGRID) [PMID 36273042]; H4C13 (BioGRID) [PMID 36273042]; H4C14 (BioGRID) [PMID 36273042]; H4C15 (BioGRID) [PMID 36273042]; H4C16 (BioGRID) [PMID 36273042]; H4C2 (BioGRID) [PMID 36273042]; H4C3 (BioGRID) [PMID 36273042]; H4C4 (BioGRID) [PMID 36273042]; H4C5 (BioGRID) [PMID 36273042]; H4C6 (BioGRID) [PMID 36273042]; H4C8 (BioGRID) [PMID 36273042]; H4C9 (BioGRID) [PMID 36273042]; HABP4 (BioGRID) [PMID 36273042]; HACD3 (BioGRID) [PMID 36273042]; HADHA (BioGRID) [PMID 34921745, 36273042]; HADHB (BioGRID) [PMID 34921745, 36273042]; HCFC1 (BioGRID) [PMID 34921745]; HEXIM1 (BioGRID) [PMID 26186194, 29845934]; HHIPL2 (BioGRID) [PMID 33961781].
UBE2O interacts with HIGD1A (BioGRID) [PMID 34921745]; HJURP (BioGRID) [PMID 34921745]; HLTF (BioGRID) [PMID 36273042]; HMGA1 (BioGRID) [PMID 36273042]; HMGN2 (BioGRID) [PMID 36273042]; HNRNPA2B1 (BioGRID) [PMID 36273042]; HNRNPAB (IntAct) [PMID 19549727]; HNRNPD (BioGRID) [PMID 36273042]; HNRNPDL (BioGRID) [PMID 36273042]; HNRNPH1 (BioGRID) [PMID 36273042]; HNRNPM (BioGRID) [PMID 36273042]; HOXA7 (BioGRID) [PMID 33961781]; HPRT1 (BioGRID) [PMID 36273042]; HSCB (IntAct/BioGRID) [PMID 28380382, 33957083]; HSP90B1 (BioGRID) [PMID 36273042]; HSPA1A (BioGRID) [PMID 32687490]; HSPA1B (BioGRID) [PMID 32687490]; HSPA6 (BioGRID) [PMID 36273042]; HSPA7 (BioGRID) [PMID 32687490]; HSPA8 (BioGRID) [PMID 32687490]; HUNK (IntAct) [PMID 35914814]; IARS1 (BioGRID) [PMID 36273042]; IFRD2 (IntAct/BioGRID) [PMID 28514442, 33961781, 35915257]; IKZF5 (IntAct/BioGRID) [PMID 28514442, 33961781]; ILF2 (BioGRID) [PMID 36273042].
UBE2O interacts with IMPDH2 (BioGRID) [PMID 36273042]; INO80E (BioGRID) [PMID 33961781, 36273042]; INS (IntAct) [PMID 26496610]; IPO4 (BioGRID) [PMID 36273042]; IRS4 (BioGRID) [PMID 36273042]; ISCA2 (BioGRID) [PMID 33961781]; ITCH (BioGRID) [PMID 30017913]; ITGB3BP (IntAct/BioGRID) [PMID 26496610]; IVNS1ABP (BioGRID) [PMID 36273042]; JPH4 (IntAct/BioGRID) [PMID 28514442, 33961781]; JUN (IntAct) [PMID 25609649]; JUND (BioGRID) [PMID 34921745]; JUP (BioGRID) [PMID 36273042]; KANSL2 (BioGRID) [PMID 34921745]; KCNK3 (IntAct) [PMID 36012204]; KHDRBS1 (BioGRID) [PMID 36273042]; KIAA0753 (BioGRID) [PMID 24613305]; KIF14 (BioGRID) [PMID 31586073]; KIF23 (BioGRID) [PMID 31586073, 36273042]; KIF2C (BioGRID) [PMID 36273042]; KLC4 (BioGRID) [PMID 36273042]; KLF1 (BioGRID) [PMID 34921745]; KPNA2 (BioGRID) [PMID 36273042]; KPNA6 (BioGRID) [PMID 24981860]; KRR1 (BioGRID) [PMID 36273042].
UBE2O interacts with KRT14 (BioGRID) [PMID 36273042]; KRT18 (BioGRID) [PMID 36273042]; KRT2 (BioGRID) [PMID 36273042]; L3MBTL2 (IntAct/BioGRID) [PMID 28514442, 33961781]; LBR (BioGRID) [PMID 36273042]; LCA5 (IntAct/BioGRID) [PMID 26638075]; LCN1 (BioGRID) [PMID 36273042]; LDHB (BioGRID) [PMID 36273042]; LIMA1 (BioGRID) [PMID 36273042]; LINC01588 (BioGRID) [PMID 33961781]; LLGL2 (IntAct/BioGRID) [PMID 28514442, 33961781]; LMBR1L (BioGRID) [PMID 31073040]; LMNA (BioGRID) [PMID 36273042]; LRRK2 (IntAct) [PMID 31046837]; LSM4 (BioGRID) [PMID 36273042]; LTV1 (BioGRID) [PMID 36273042]; LUC7L (IntAct/BioGRID) [PMID 26186194, 28514442, 33961781, 36273042]; LUC7L2 (IntAct/BioGRID) [PMID 26186194, 28514442, 33961781, 36273042]; LZTR1 (IntAct/BioGRID) [PMID 28514442, 33961781]; MACF1 (BioGRID) [PMID 34921745]; MAF (BioGRID) [PMID 28673317, 32842143]; MAFB (BioGRID) [PMID 31822558]; MAGEC1 (BioGRID) [PMID 34921745]; MAGED1 (BioGRID) [PMID 36273042]; MAGED2 (BioGRID) [PMID 34921745].
UBE2O interacts with MAK16 (BioGRID) [PMID 34921745]; MANF (BioGRID) [PMID 36273042]; MAP3K7 (BioGRID) [PMID 36273042]; MAP7D1 (BioGRID) [PMID 34921745]; MAP7D3 (BioGRID) [PMID 36273042]; MAP9 (BioGRID) [PMID 36273042]; MAPK6 (BioGRID) [PMID 26972000]; MAPT (IntAct) [PMID 35063084]; MARK1 (BioGRID) [PMID 36273042]; MARK2 (BioGRID) [PMID 36273042]; MAST1 (IntAct/BioGRID) [PMID 32707033]; MAT2A (BioGRID) [PMID 36273042]; MAZ (BioGRID) [PMID 34921745]; MCAM (IntAct) [PMID 19549727]; MCM2 (BioGRID) [PMID 36273042]; MCM5 (BioGRID) [PMID 36273042]; MCM6 (BioGRID) [PMID 36273042]; MCRIP2 (BioGRID) [PMID 36273042]; MCTS1 (BioGRID) [PMID 36273042]; MDK (IntAct/BioGRID) [PMID 28514442, 36273042]; MDM2 (BioGRID) [PMID 30017913]; MED17 (BioGRID) [PMID 33961781]; MED4 (IntAct/BioGRID) [PMID 25281560]; MEFV (BioGRID) [PMID 36273042]; MEPCE (BioGRID) [PMID 29845934, 34921745].
UBE2O interacts with MESD (BioGRID) [PMID 36273042]; MFGE8 (BioGRID) [PMID 36273042]; MGST3 (BioGRID) [PMID 36273042]; MIDN (BioGRID) [PMID 36273042]; MKRN1 (BioGRID) [PMID 36273042]; MKRN2 (BioGRID) [PMID 36273042]; MLLT1 (BioGRID) [PMID 35831314]; MMP24 (BioGRID) [PMID 33961781]; MMP8 (BioGRID) [PMID 36273042]; MOB2 (BioGRID) [PMID 36273042]; MORF4L2 (BioGRID) [PMID 36273042]; MOV10 (BioGRID) [PMID 34921745]; MPG (BioGRID) [PMID 36273042]; MPRIP (BioGRID) [PMID 36273042]; MRFAP1 (BioGRID) [PMID 36273042]; MRPL15 (BioGRID) [PMID 34921745, 36273042]; MRPL23 (BioGRID) [PMID 36273042]; MRPL28 (BioGRID) [PMID 34921745]; MRPL34 (BioGRID) [PMID 36273042]; MRPL35 (IntAct/BioGRID) [PMID 28514442, 33961781]; MRPL37 (BioGRID) [PMID 36273042]; MRPL4 (BioGRID) [PMID 36273042]; MRPL50 (BioGRID) [PMID 36273042]; MRPS11 (BioGRID) [PMID 36273042]; MRPS14 (BioGRID) [PMID 36273042].
UBE2O interacts with MRPS23 (BioGRID) [PMID 36273042]; MRPS9 (BioGRID) [PMID 36273042]; MTCL2 (BioGRID) [PMID 34921745]; MTMR14 (BioGRID) [PMID 36273042]; MTREX (BioGRID) [PMID 36273042]; MXI1 (BioGRID) [PMID 32901121]; MYBBP1A (BioGRID) [PMID 36273042]; MYCBP (BioGRID) [PMID 36273042]; MYH10 (BioGRID) [PMID 36273042]; MYO1B (BioGRID) [PMID 36273042]; MYO1C (BioGRID) [PMID 36273042]; MYO1D (BioGRID) [PMID 36273042]; MYO5A (IntAct/BioGRID) [PMID 28514442, 33961781]; MYO6 (BioGRID) [PMID 36273042]; MYOD1 (IntAct/BioGRID) [PMID 35140242]; MZF1 (BioGRID) [PMID 33961781]; NAA10 (BioGRID) [PMID 33961781]; NAA40 (BioGRID) [PMID 33916271]; NACA (BioGRID) [PMID 36273042]; NAF1 (BioGRID) [PMID 36273042]; NAP1L1 (IntAct/BioGRID) [PMID 26186194, 28514442, 33961781, 34921745, 35915257, 36273042]; NAP1L4 (BioGRID) [PMID 34921745, 35915257, 36273042]; NAP1L5 (BioGRID) [PMID 34921745]; NASP (BioGRID) [PMID 36273042]; NAT10 (BioGRID) [PMID 36273042].
UBE2O interacts with NBN (BioGRID) [PMID 34921745]; NDN (IntAct/BioGRID) [PMID 32529326]; NDUFS5 (BioGRID) [PMID 36273042]; NELFE (BioGRID) [PMID 36273042]; NEPRO (BioGRID) [PMID 26472760]; NEURL4 (IntAct) [PMID 29426014]; NFX1 (BioGRID) [PMID 36273042]; NHLH1 (IntAct/BioGRID) [PMID 35140242]; NHP2 (BioGRID) [PMID 36273042]; NHSL3 (BioGRID) [PMID 33961781, 34921745]; NIFK (BioGRID) [PMID 36273042]; NKAP (BioGRID) [PMID 34921745]; NKRF (BioGRID) [PMID 36273042]; NOB1 (BioGRID) [PMID 36273042]; NOL12 (IntAct/BioGRID) [PMID 26186194, 28514442, 33961781]; NOL9 (BioGRID) [PMID 34921745]; NOLC1 (BioGRID) [PMID 36273042]; NOM1 (BioGRID) [PMID 34921745]; NOP16 (BioGRID) [PMID 36273042]; NOP58 (BioGRID) [PMID 36273042]; NOP9 (BioGRID) [PMID 34921745]; NOSIP (BioGRID) [PMID 36273042]; NR1H2 (BioGRID) [PMID 36273042]; NSA2 (BioGRID) [PMID 34921745]; NTRK1 (BioGRID) [PMID 25921289].
UBE2O interacts with NUMB (BioGRID) [PMID 36273042]; NXF1 (BioGRID) [PMID 22658674]; ODR4 (BioGRID) [PMID 36273042]; OSM (BioGRID) [PMID 26186194, 33961781]; P4HA1 (BioGRID) [PMID 36273042]; PA2G4 (BioGRID) [PMID 36273042]; PABPN1 (BioGRID) [PMID 36273042]; PAFAH1B3 (IntAct) [PMID 19549727]; PAK4 (BioGRID) [PMID 36273042]; PANX2 (BioGRID) [PMID 34921745]; PARP1 (BioGRID) [PMID 36273042]; PAWR (BioGRID) [PMID 36273042]; PCBP1 (BioGRID) [PMID 36273042]; PCLAF (BioGRID) [PMID 36273042]; PDIA6 (BioGRID) [PMID 36273042]; PDK1 (BioGRID) [PMID 36068586]; PDLIM7 (IntAct) [PMID 28514442]; PEG10 (BioGRID) [PMID 36273042]; PELO (BioGRID) [PMID 36273042]; PES1 (BioGRID) [PMID 35831314]; PHGDH (BioGRID) [PMID 36273042]; PHLPP2 (BioGRID) [PMID 36273042]; PINK1 (BioGRID) [PMID 31300519]; PINX1 (BioGRID) [PMID 34921745]; PIP (BioGRID) [PMID 36273042].
UBE2O interacts with PIP4K2A (BioGRID) [PMID 35271311]; PIP4K2C (BioGRID) [PMID 36273042]; PIP5K1A (BioGRID) [PMID 36273042]; PLCD3 (BioGRID) [PMID 33961781, 34921745]; PLD1 (IntAct/BioGRID) [PMID 28514442, 33961781, 34921745]; PLEKHA4 (BioGRID) [PMID 31091453]; PLEKHG4 (IntAct/BioGRID) [PMID 28514442, 33961781]; PLK1 (BioGRID) [PMID 36273042]; PLS3 (BioGRID) [PMID 36273042]; PNKP (BioGRID) [PMID 15385968]; PNN (BioGRID) [PMID 36273042]; POLA2 (BioGRID) [PMID 22863883]; POP7 (BioGRID) [PMID 22863883]; POU4F3 (BioGRID) [PMID 36273042]; PPIG (BioGRID) [PMID 36273042]; PPIL2 (BioGRID) [PMID 36273042]; PPIL3 (BioGRID) [PMID 36273042]; PPM1G (BioGRID) [PMID 36273042]; PPP1CB (BioGRID) [PMID 36273042]; PPP1CC (BioGRID) [PMID 36273042]; PPP1R12A (BioGRID) [PMID 36273042]; PPP2R2B (BioGRID) [PMID 36273042]; PPP2R5B (BioGRID) [PMID 36273042]; PPP6C (BioGRID) [PMID 36273042]; PRDX2 (BioGRID) [PMID 36273042].
UBE2O interacts with PRDX5 (BioGRID) [PMID 34921745]; PRDX6 (BioGRID) [PMID 36273042]; PRKAA1 (BioGRID) [PMID 31900314]; PRKAA2 (IntAct/BioGRID) [PMID 31900314, 32707033]; PRKAB1 (BioGRID) [PMID 31900314]; PRKAG1 (BioGRID) [PMID 31900314]; PRKCZ (IntAct/BioGRID) [PMID 31980649]; PRKDC (BioGRID) [PMID 36273042]; PRKN (IntAct/BioGRID) [PMID 24647965, 32814053, 35256949]; PRM2 (BioGRID) [PMID 33961781]; PRMT1 (BioGRID) [PMID 36273042]; PRNP (BioGRID) [PMID 36543142]; PRPF19 (BioGRID) [PMID 36273042]; PRPF31 (BioGRID) [PMID 34921745, 36273042]; PRPF38A (BioGRID) [PMID 36273042]; PRPSAP1 (BioGRID) [PMID 36273042]; PRRC2B (BioGRID) [PMID 36273042]; PSIP1 (BioGRID) [PMID 36273042]; PSMA1 (BioGRID) [PMID 36273042]; PSMA3 (BioGRID) [PMID 36273042]; PSMA4 (BioGRID) [PMID 36273042]; PSMA5 (BioGRID) [PMID 36273042]; PSMB1 (BioGRID) [PMID 36273042]; PSMB2 (BioGRID) [PMID 36273042]; PSMB5 (BioGRID) [PMID 36273042].
UBE2O interacts with PSMB6 (BioGRID) [PMID 36273042]; PSMC2 (BioGRID) [PMID 36273042]; PSMC4 (BioGRID) [PMID 36273042]; PSMC5 (BioGRID) [PMID 36273042]; PSMD2 (BioGRID) [PMID 36273042]; PSMD6 (BioGRID) [PMID 36273042]; PSME3 (BioGRID) [PMID 36273042]; PSPC1 (BioGRID) [PMID 36273042]; PTDSS1 (BioGRID) [PMID 36273042]; PTP4A1 (BioGRID) [PMID 36273042]; PTP4A3 (BioGRID) [PMID 28675297]; PTPN3 (BioGRID) [PMID 28675297]; PTPN4 (BioGRID) [PMID 28675297]; PTPN7 (BioGRID) [PMID 28675297]; PTRH1 (BioGRID) [PMID 34921745]; PUF60 (BioGRID) [PMID 36273042]; PWP1 (BioGRID) [PMID 36273042]; PYCR1 (BioGRID) [PMID 36273042]; RAB6B (BioGRID) [PMID 36273042]; RACK1 (BioGRID) [PMID 36273042]; RAD21 (BioGRID) [PMID 22145905]; RAD50 (BioGRID) [PMID 34921745]; RAI14 (BioGRID) [PMID 36273042]; RAN (BioGRID) [PMID 36273042]; RBBP7 (BioGRID) [PMID 36273042].
UBE2O interacts with RBFA (BioGRID) [PMID 36273042]; RBFOX2 (BioGRID) [PMID 36273042]; RBIS (BioGRID) [PMID 36273042]; RBM10 (BioGRID) [PMID 36273042]; RBM15 (BioGRID) [PMID 36273042]; RBM17 (BioGRID) [PMID 36273042]; RBM26 (BioGRID) [PMID 36273042]; RBM39 (BioGRID) [PMID 35271311]; RBM8A (BioGRID) [PMID 36273042]; RBMXL1 (BioGRID) [PMID 36273042]; RCC1L (BioGRID) [PMID 36273042]; RCC2 (BioGRID) [PMID 36273042]; RCN2 (BioGRID) [PMID 36273042]; RECQL4 (BioGRID) [PMID 29229926, 34921745, 36273042]; REEP3 (BioGRID) [PMID 33961781]; RFC2 (BioGRID) [PMID 36273042]; RFC3 (BioGRID) [PMID 36273042]; RIC8B (IntAct/BioGRID) [PMID 28514442, 33961781]; RIGI (BioGRID) [PMID 32513696]; RIOK1 (BioGRID) [PMID 35271311, 36273042]; RLIM (IntAct) [PMID 23455153]; RNF10 (IntAct/BioGRID) [PMID 19549727]; RNF11 (BioGRID) [PMID 23751493]; RNF31 (BioGRID) [PMID 30017913]; RNF43 (BioGRID) [PMID 34702444].
UBE2O interacts with RNPS1 (BioGRID) [PMID 36273042]; RPA1 (BioGRID) [PMID 36273042]; RPA2 (BioGRID) [PMID 36273042]; RPA3 (BioGRID) [PMID 36273042]; RPAP1 (BioGRID) [PMID 36273042]; RPL10 (BioGRID) [PMID 33961781, 36273042]; RPL10A (BioGRID) [PMID 36273042]; RPL11 (BioGRID) [PMID 36273042]; RPL12 (IntAct) [PMID 19549727]; RPL13 (BioGRID) [PMID 36273042]; RPL15 (IntAct/BioGRID) [PMID 28514442, 33961781, 36273042]; RPL17 (BioGRID) [PMID 33961781, 36273042]; RPL18 (IntAct/BioGRID) [PMID 28514442, 33961781]; RPL19 (BioGRID) [PMID 34921745, 35271311, 36273042]; RPL22L1 (BioGRID) [PMID 36273042]; RPL23 (BioGRID) [PMID 33961781, 35915257]; RPL23A (BioGRID) [PMID 33961781]; RPL24 (BioGRID) [PMID 34921745, 36273042]; RPL26L1 (BioGRID) [PMID 36273042]; RPL27 (BioGRID) [PMID 36273042]; RPL27A (BioGRID) [PMID 33961781, 36273042]; RPL29 (IntAct) [PMID 19549727]; RPL31 (BioGRID) [PMID 36273042]; RPL35 (BioGRID) [PMID 33961781, 36273042]; RPL36 (BioGRID) [PMID 36273042].
UBE2O interacts with RPL36AL (BioGRID) [PMID 33961781, 36273042]; RPL37A (BioGRID) [PMID 36273042]; RPL5 (BioGRID) [PMID 36273042]; RPL6 (BioGRID) [PMID 36273042]; RPL7A (BioGRID) [PMID 36273042]; RPL8 (BioGRID) [PMID 35915257, 36273042]; RPLP0 (BioGRID) [PMID 36273042]; RPLP1 (BioGRID) [PMID 34921745]; RPLP2 (BioGRID) [PMID 36273042]; RPN1 (BioGRID) [PMID 36273042]; RPS11 (BioGRID) [PMID 36273042]; RPS14 (BioGRID) [PMID 36273042]; RPS15 (BioGRID) [PMID 34921745]; RPS15A (BioGRID) [PMID 36273042]; RPS17 (BioGRID) [PMID 36273042]; RPS19 (BioGRID) [PMID 36273042]; RPS2 (BioGRID) [PMID 36273042]; RPS20 (IntAct/BioGRID) [PMID 19549727, 36273042]; RPS23 (BioGRID) [PMID 36273042]; RPS24 (BioGRID) [PMID 36273042]; RPS26 (BioGRID) [PMID 36273042]; RPS27 (BioGRID) [PMID 36273042]; RPS27A (BioGRID) [PMID 33961781, 35271311, 36273042]; RPS27L (BioGRID) [PMID 36273042]; RPS28 (BioGRID) [PMID 36273042].
UBE2O interacts with RPS29 (BioGRID) [PMID 36273042]; RPS4Y1 (BioGRID) [PMID 36273042]; RPS6 (BioGRID) [PMID 36273042]; RPS7 (IntAct) [PMID 19549727]; RPSA (BioGRID) [PMID 36273042]; RRP1 (BioGRID) [PMID 35271311, 36273042]; RRP1B (BioGRID) [PMID 36273042]; RRP7A (BioGRID) [PMID 36273042]; RSL1D1 (BioGRID) [PMID 36273042]; RSRC2 (BioGRID) [PMID 36273042]; RTCA (BioGRID) [PMID 36273042]; RTCB (BioGRID) [PMID 36273042]; RTRAF (BioGRID) [PMID 36273042]; RUFY1 (BioGRID) [PMID 36282215]; RUVBL1 (BioGRID) [PMID 36273042]; RUVBL2 (BioGRID) [PMID 36273042]; RWDD4 (BioGRID) [PMID 33961781]; SAFB2 (BioGRID) [PMID 36273042]; SAP18 (BioGRID) [PMID 36273042]; SAP30BP (BioGRID) [PMID 36273042]; SAP30L (IntAct) [PMID 19549727]; SARNP (BioGRID) [PMID 36273042]; SART1 (BioGRID) [PMID 36273042]; SBDS (BioGRID) [PMID 36273042]; SCP2 (BioGRID) [PMID 36273042].
UBE2O interacts with SEC61B (BioGRID) [PMID 36273042]; SEPTIN2 (BioGRID) [PMID 36273042]; SEPTIN9 (BioGRID) [PMID 36273042]; SERBP1 (BioGRID) [PMID 36273042]; SET (BioGRID) [PMID 36273042]; SF3B2 (BioGRID) [PMID 36273042]; SF3B6 (BioGRID) [PMID 36273042]; SFMBT2 (IntAct/BioGRID) [PMID 32296183, 34921745]; SFPQ (BioGRID) [PMID 36273042]; SFRP4 (BioGRID) [PMID 26186194]; SHBG (BIND/BioGRID) [PMID 15862967]; SIRT1 (BioGRID) [PMID 35831314]; SIRT7 (BioGRID) [PMID 22586326]; SLC16A1 (BioGRID) [PMID 36273042]; SLC1A5 (BioGRID) [PMID 36273042]; SLC25A13 (BioGRID) [PMID 36273042]; SLC25A3 (BioGRID) [PMID 36273042]; SLC25A6 (BioGRID) [PMID 36273042]; SLC2A1 (BioGRID) [PMID 36273042]; SLC33A1 (BioGRID) [PMID 35271311]; SLC7A5 (BioGRID) [PMID 34921745]; SLIRP (BioGRID) [PMID 36273042]; SLU7 (BioGRID) [PMID 36273042]; SLX4 (IntAct) [PMID 19596235]; SLX9 (BioGRID) [PMID 36273042].
UBE2O interacts with SMAD6 (IntAct/BioGRID) [PMID 23455153]; SMAD7 (BioGRID) [PMID 23455153]; SMARCA4 (IntAct) [PMID 19549727]; SMG7 (BioGRID) [PMID 29395067]; SMN1 (BioGRID) [PMID 36273042]; SMN2 (BioGRID) [PMID 36273042]; SMNDC1 (BioGRID) [PMID 36273042]; SNRNP200 (BioGRID) [PMID 36273042]; SNRNP70 (BioGRID) [PMID 34921745, 36273042]; SNRPE (BioGRID) [PMID 36273042]; SNRPN (BioGRID) [PMID 36273042]; SP110 (IntAct/BioGRID) [PMID 24981860, 34921745]; SPAG17 (BioGRID) [PMID 36273042]; SPINDOC (BioGRID) [PMID 36273042]; SPOP (BioGRID) [PMID 36273042]; SPZ1 (IntAct/BioGRID) [PMID 35140242]; SREK1IP1 (BioGRID) [PMID 36273042]; SRP14 (BioGRID) [PMID 36273042]; SRRM1 (BioGRID) [PMID 36273042]; SRRM2 (BioGRID) [PMID 36273042]; SRSF5 (BioGRID) [PMID 36273042]; SRSF6 (BioGRID) [PMID 36273042]; SS18L2 (BioGRID) [PMID 34921745]; SSBP1 (BioGRID) [PMID 36273042]; SSRP1 (BioGRID) [PMID 36273042].
UBE2O interacts with STAU1 (BioGRID) [PMID 30948266]; STEEP1 (BioGRID) [PMID 36273042]; STIP1 (BioGRID) [PMID 33239621]; STK11 (BioGRID) [PMID 31900314]; STMN1 (BioGRID) [PMID 36273042]; STON2 (BioGRID) [PMID 36273042]; SUB1 (BioGRID) [PMID 36273042]; SULF2 (BioGRID) [PMID 33961781]; SUPT16H (BioGRID) [PMID 35831314]; SURF4 (BioGRID) [PMID 36273042]; SUZ12 (BioGRID) [PMID 34921745]; SYF2 (BioGRID) [PMID 36273042]; SYT11 (BioGRID) [PMID 26186194]; SYT2 (BioGRID) [PMID 33961781]; TAB1 (BioGRID) [PMID 36273042]; TAF15 (BioGRID) [PMID 36273042]; TAF1C (BioGRID) [PMID 34921745]; TBL2 (BioGRID) [PMID 36273042]; TCEA1 (BioGRID) [PMID 36273042]; TCEA2 (BioGRID) [PMID 36273042]; TFPI2 (BioGRID) [PMID 33961781]; THOC1 (BioGRID) [PMID 36273042]; THOC2 (BioGRID) [PMID 36273042]; THOC3 (BioGRID) [PMID 36273042]; THRAP3 (BioGRID) [PMID 36273042].
UBE2O interacts with TIPARP (BioGRID) [PMID 35439318]; TMA16 (BioGRID) [PMID 34921745]; TMA7 (BioGRID) [PMID 36273042]; TMEM33 (BioGRID) [PMID 36273042]; TMOD3 (BioGRID) [PMID 36273042]; TMPO (BioGRID) [PMID 36273042]; TNPO1 (BioGRID) [PMID 36273042]; TNRC6A (BioGRID) [PMID 36273042]; TOE1 (BioGRID) [PMID 36273042]; TOMM20 (BioGRID) [PMID 36273042]; TOMM22 (BioGRID) [PMID 36273042]; TOMM34 (BioGRID) [PMID 36273042]; TOP1 (BioGRID) [PMID 36273042]; TOR4A (BioGRID) [PMID 34921745]; TP53 (BioGRID) [PMID 32807901]; TPT1 (BioGRID) [PMID 28846114]; TRAF1 (BioGRID) [PMID 23381138]; TRAF2 (BioGRID) [PMID 23381138]; TRAF3 (BioGRID) [PMID 23381138]; TRAF4 (BioGRID) [PMID 23381138]; TRAF5 (BioGRID) [PMID 23381138]; TRAF6 (BioGRID) [PMID 23381138]; TRIM11 (IntAct/BioGRID) [PMID 28514442]; TRIM25 (BioGRID) [PMID 29117863]; TRIM27 (IntAct/BioGRID) [PMID 19549727].
UBE2O interacts with TRIM28 (BioGRID) [PMID 34921745, 36273042]; TRIM67 (BioGRID) [PMID 36215168]; TRIR (BioGRID) [PMID 36273042]; TRMT112 (BioGRID) [PMID 36273042]; TSR1 (BioGRID) [PMID 36273042]; TUBA1B (BioGRID) [PMID 36273042]; TUBA1C (BioGRID) [PMID 36273042]; TUBA4A (BioGRID) [PMID 34921745]; TUBB2A (BioGRID) [PMID 36273042]; TUBB4B (BioGRID) [PMID 36273042]; TUBB6 (BioGRID) [PMID 34921745]; TUBB8 (BioGRID) [PMID 36273042]; TXNDC5 (BioGRID) [PMID 36273042]; TXNIP (BioGRID) [PMID 27437069]; U2AF2 (BioGRID) [PMID 36273042]; U2SURP (BioGRID) [PMID 36273042]; UBA1 (IntAct) [PMID 25260751]; UBA52 (IntAct/BioGRID) [PMID 19549727, 33961781, 35271311, 36273042]; UBAP2 (BioGRID) [PMID 36273042]; UBB (BioGRID) [PMID 33961781, 35271311, 36273042]; UBC (BioGRID) [PMID 17550899, 27182664, 30017913, 33961781, 34642328, 35271311 and 1 more]; UBE2D3 (BioGRID) [PMID 28673317]; UBE2L3 (BioGRID) [PMID 36273042]; UBE2N (IntAct) [PMID 25260751]; UBE2V1 (IntAct) [PMID 25260751].
UBE2O interacts with UBR2 (BioGRID) [PMID 31268597]; UBR5 (BioGRID) [PMID 35831314]; UBTF (BioGRID) [PMID 36273042]; UIMC1 (BioGRID) [PMID 34921745]; USP7 (BioGRID) [PMID 34921745, 36273042]; UTP11 (BioGRID) [PMID 34921745]; UTP3 (BioGRID) [PMID 34921745]; VHL (IntAct) [PMID 32814053]; VIM (BioGRID) [PMID 36273042]; VIRMA (BioGRID) [PMID 29507755]; WDR26 (BioGRID) [PMID 22939629]; WDR5 (BioGRID) [PMID 33022573]; WDR77 (BioGRID) [PMID 36273042]; WDR83 (BioGRID) [PMID 36273042]; WTAP (BioGRID) [PMID 36273042]; XAGE1A (IntAct) [PMID 19549727]; XAGE1B (IntAct) [PMID 19549727]; XRCC6 (BioGRID) [PMID 36273042]; YBX1 (IntAct/BioGRID) [PMID 19549727, 35271311, 36273042]; YIPF4 (BioGRID) [PMID 35831314]; YME1L1 (BioGRID) [PMID 34921745, 36273042]; YWHAE (BioGRID) [PMID 36273042]; ZBTB2 (BioGRID) [PMID 33961781]; ZC3H13 (BioGRID) [PMID 34921745]; ZCCHC17 (BioGRID) [PMID 36273042].
UBE2O interacts with ZEB1 (BioGRID) [PMID 34462429]; ZFAND2A (BioGRID) [PMID 36273042]; ZFP41 (IntAct/BioGRID) [PMID 26186194, 28514442, 33961781]; ZFP91 (BioGRID) [PMID 34921745]; ZKSCAN1 (BioGRID) [PMID 34921745]; ZKSCAN8 (BioGRID) [PMID 34921745]; ZMAT2 (BioGRID) [PMID 36273042]; ZNF207 (BioGRID) [PMID 36273042]; ZNF24 (BioGRID) [PMID 34921745, 36273042]; ZNF275 (BioGRID) [PMID 34921745]; ZNF330 (BioGRID) [PMID 34079125, 34921745]; ZNF346 (BioGRID) [PMID 36273042]; ZNF460 (BioGRID) [PMID 33961781, 34921745]; ZNF517 (IntAct/BioGRID) [PMID 28514442, 33961781]; ZNF556 (IntAct/BioGRID) [PMID 28514442, 33961781]; ZNF563 (IntAct/BioGRID) [PMID 28514442, 33961781]; ZNF574 (IntAct/BioGRID) [PMID 28514442, 33961781, 34921745]; ZNF579 (BioGRID) [PMID 34921745]; ZNF587 (BioGRID) [PMID 34921745]; ZNF646 (BioGRID) [PMID 34921745]; ZNF669 (IntAct/BioGRID) [PMID 28514442]; ZNF672 (BioGRID) [PMID 34921745]; ZNF687 (BioGRID) [PMID 22939629]; ZNF689 (BioGRID) [PMID 34921745]; ZNF707 (IntAct/BioGRID) [PMID 26186194, 28514442, 33961781, 34921745].
UBE2O interacts with ZNF768 (BioGRID) [PMID 34921745]; ZNF770 (BioGRID) [PMID 34921745]; ZNF852 (BioGRID) [PMID 34921745]; ZNF92 (IntAct/BioGRID) [PMID 28514442]; ZRANB1 (BioGRID) [PMID 35944360].